Gene list: Ras GTPase-activating protein
Species: Homo sapiens
Database: Harmonizome dataset InterPro Predicted Protein Domain Annotations
Link: https://www.ebi.ac.uk/interpro/entry/IPR001936
Set type: protein domain
Association: protein-protein domain associations by sequence similarity to domain signatures
Measurement: association by computational motif search

Genes (16):
- DAB2IP (DAB2 interacting protein)
- GAPVD1 (GTPase activating protein and VPS9 domains 1)
- IQGAP1 (IQ motif containing GTPase activating protein 1)
- IQGAP2 (IQ motif containing GTPase activating protein 2)
- IQGAP3 (IQ motif containing GTPase activating protein 3)
- NF1 (neurofibromin 1)
- PLXNB2 (plexin B2)
- RASA1 (RAS p21 protein activator 1)
- RASA2 (RAS p21 protein activator 2)
- RASA3 (RAS p21 protein activator 3)
- RASA4 (RAS p21 protein activator 4)
- RASA4B (RAS p21 protein activator 4B)
- RASAL1 (RAS protein activator like 1)
- RASAL2 (RAS protein activator like 2)
- RASAL3 (RAS protein activator like 3)
- SYNGAP1 (synaptic Ras GTPase activating protein 1)
